# Vaccinia

Organism: Homo sapiens
Source: Enrichr library Jensen DISEASES
Set type: genes associated with a disease
Resource: http://diseases.jensenlab.org/

Genes (32):
- FURIN (furin, paired basic amino acid cleaving enzyme)
- CYB5R3 (cytochrome b5 reductase 3)
- VRK1 (VRK serine/threonine kinase 1)
- CSF2 (colony stimulating factor 2)
- LAMP1 (lysosome associated membrane protein 1)
- WASL (WASP like actin nucleation promoting factor)
- SLC12A2 (solute carrier family 12 member 2)
- DUSP3 (dual specificity phosphatase 3)
- FHOD1 (formin homology 2 domain containing 1)
- S100B (S100 calcium binding protein B)
- AHCY (adenosylhomocysteinase)
- CEACAM5 (CEA cell adhesion molecule 5)
- CD4 (CD4 molecule)
- TOP1 (DNA topoisomerase I)
- PRODH (proline dehydrogenase 1)
- ITIH4 (inter-alpha-trypsin inhibitor heavy chain 4)
- NCK1 (NCK adaptor protein 1)
- EMB (embigin)
- CD8A (CD8 subunit alpha)
- ENPEP (glutamyl aminopeptidase)
- H2BC21 (H2B clustered histone 21)
- CD58 (CD58 molecule)
- VRK3 (VRK serine/threonine kinase 3)
- CD276 (CD276 molecule)
- SRSF1 (serine and arginine rich splicing factor 1)
- CD80 (CD80 molecule)
- KLHL2 (kelch like family member 2)
- DUSP13B (dual specificity phosphatase 13B)
- ERVW-1 (endogenous retrovirus group W member 1, envelope)
- LIG1 (DNA ligase 1)
- VRK2 (VRK serine/threonine kinase 2)
- IL2 (interleukin 2)
